lysophosphatidic acid receptor activity
Homo sapiens, Gene Ontology annotations

Combining with the phospholipid derivative lysophosphatidic acid, and transmitting the signal across the membrane by activating an associated G-protein.

Identifier: GO:0070915
Synonyms: LPA receptor activity
Parent terms: is a bioactive lipid receptor activity
Aspect: molecular function
Evidence codes: IBA biological aspect of ancestor; IDA direct assay; IEA electronic annotation; IMP mutant phenotype

Genes annotated directly (5):
- LPAR6 (lysophosphatidic acid receptor 6): enables, IBA
- LPAR4 (lysophosphatidic acid receptor 4): enables, IBA; IEA
- LPAR1 (lysophosphatidic acid receptor 1): enables, IDA PMID:19306925; IMP PMID:9070858; IEA; IBA
- LPAR3 (lysophosphatidic acid receptor 3): enables, IEA
- LPAR2 (lysophosphatidic acid receptor 2): enables, IEA
